Oryctolagus cuniculus: curated Gene Ontology annotations (part 13 of 15)
Source: UniProt-GOA
Evidence codes: EXP inferred from experiment; IC inferred by curator; IDA direct assay; IMP mutant phenotype; IPI physical interaction; ISS sequence or structural similarity; NAS non-traceable author statement; ND no data; TAS traceable author statement

positive regulation of leukocyte tethering or rolling (biological process, GO:1903238)
- SELE: involved in, ISS

positive regulation of lipid catabolic process (biological process, GO:0050996)
- SCT: involved in, ISS

positive regulation of lipopolysaccharide-mediated signaling pathway (biological process, GO:0031666)
- CD14: involved in, ISS
- PRKCA: involved in, ISS

positive regulation of long-term synaptic depression (biological process, GO:1900454)
- KCNB1: involved in, ISS

positive regulation of lung alveolus development (biological process, GO:1904655)
- WFDC2: involved in, ISS

positive regulation of lung ciliated cell differentiation (biological process, GO:1901248)
- WFDC2: involved in, ISS

positive regulation of macroautophagy (biological process, GO:0016239)
- IL4 (Interleukin-4): involved in, ISS

positive regulation of macrophage differentiation (biological process, GO:0045651)
- PRKCA: involved in, ISS

positive regulation of mast cell degranulation (biological process, GO:0043306)
- ADORA3: involved in, ISS

positive regulation of metanephric mesenchymal cell migration by platelet-derived growth factor receptor-beta signaling pathway (biological process, GO:0035793)
- PDGFA: involved in, ISS

positive regulation of mitochondrial DNA replication (biological process, GO:0090297)
- SSBP1: involved in, ISS

positive regulation of mitochondrial depolarization (biological process, GO:0051901)
- MYOC: involved in, ISS
- E2J6N2: involved in, ISS

positive regulation of mitophagy (biological process, GO:1901526)
- EIF2AK1: involved in, ISS
- SLC25A4: involved in, ISS
- NOD2: involved in, ISS

positive regulation of mitotic cell cycle (biological process, GO:0045931)
- PRKCA: involved in, ISS

positive regulation of mitotic nuclear division (biological process, GO:0045840)
- CD28: involved in, ISS

positive regulation of monocyte chemotactic protein-1 production (biological process, GO:0071639)
- Q2TIL1: involved in, ISS
- Q2LDA4: involved in, ISS

positive regulation of monocyte chemotaxis (biological process, GO:0090026)
- AIF1: involved in, ISS

positive regulation of muscle cell differentiation (biological process, GO:0051149)
- RBM4: involved in, ISS

positive regulation of muscle contraction (biological process, GO:0045933)
- CACNA1S: involved in, NAS PMID:22982493
- CACNG1: involved in, NAS PMID:22982493
- CACNA2D1: involved in, NAS PMID:22982493
- CACNB1: involved in, NAS PMID:22982493
- Cav1.1 voltage-gated calcium channel complex, CACNA2D1-CACNB1-CACNG1 variant: involved in, NAS PMID:22982493

positive regulation of myeloid cell apoptotic process (biological process, GO:0033034)
- Q2TIL1: involved in, ISS
- Q2LDA4: involved in, ISS

positive regulation of myotube differentiation (biological process, GO:0010831)
- MMP14: involved in, ISS

positive regulation of natural killer cell chemotaxis (biological process, GO:2000503)
- LOC100348776: involved in, ISS

positive regulation of nephron tubule epithelial cell differentiation (biological process, GO:2000768)
- Q6PVU4: involved in, ISS

positive regulation of neuron apoptotic process (biological process, GO:0043525)
- LOC100348776: involved in, ISS
- Q6T7C3: involved in, ISS
- BAX: involved in, ISS
- TGFB2: involved in, ISS

positive regulation of neuron differentiation (biological process, GO:0045666)
- IMPACT: involved in, ISS

positive regulation of neuron projection development (biological process, GO:0010976)
- DPYSL3: involved in, ISS

positive regulation of neurotransmitter secretion (biological process, GO:0001956)
- BGLAP: involved in, ISS

positive regulation of neutrophil chemotaxis (biological process, GO:0090023)
- CXCL8: involved in, IDA PMID:15476666
- P82535 (Alveolar macrophage chemotactic factor): involved in, IDA PMID:15476666

positive regulation of non-canonical NF-kappaB signal transduction (biological process, GO:1901224)
- CD86: involved in, ISS

positive regulation of norepinephrine secretion (biological process, GO:0010701)
- KCNB1: involved in, ISS

positive regulation of nuclear-transcribed mRNA catabolic process, deadenylation-dependent decay (biological process, GO:1900153)
- AGO2: involved in, ISS

positive regulation of nuclear-transcribed mRNA poly(A) tail shortening (biological process, GO:0060213)
- AGO2: involved in, ISS

positive regulation of odontoblast differentiation (biological process, GO:1901331)
- BMP4: involved in, ISS
- BMP2: involved in, ISS

positive regulation of odontogenesis (biological process, GO:0042482)
- CD34: involved in, ISS

positive regulation of ossification (biological process, GO:0045778)
- BMP2: involved in, ISS

positive regulation of ovarian follicle development (biological process, GO:2000386)
- ZP3: involved in, ISS

positive regulation of peptidyl-tyrosine phosphorylation (biological process, GO:0050731)
- IL15: involved in, ISS

positive regulation of phagocytosis (biological process, GO:0050766)
- APOA1: involved in, ISS
- IL15: involved in, ISS
- AHSG: involved in, ISS

positive regulation of phosphatase activity (biological process, GO:0010922)
- BMP2: involved in, ISS

positive regulation of phosphatidylinositol 3-kinase/protein kinase B signal transduction (biological process, GO:0051897)
- Q6T7C3: involved in, ISS
- MYOC: involved in, ISS
- F2RL1: involved in, ISS
- TYRO3: involved in, ISS
- CHI3L1: involved in, ISS
- TGFB2: involved in, ISS
- PDGFA: involved in, ISS

positive regulation of phospholipid efflux (biological process, GO:1902995)
- APOA1: involved in, ISS

positive regulation of plasminogen activation (biological process, GO:0010756)
- HPN: involved in, ISS

positive regulation of platelet-derived growth factor receptor signaling pathway (biological process, GO:0010641)
- F3: involved in, ISS

positive regulation of podocyte apoptotic process (biological process, GO:1904635)
- PLA2G1B: involved in, ISS

positive regulation of positive chemotaxis (biological process, GO:0050927)
- VEGFA: involved in, ISS

positive regulation of proteasomal ubiquitin-dependent protein catabolic process (biological process, GO:0032436)
- CSNK1D: involved in, ISS
- CLU: involved in, ISS
- GABARAP: involved in, ISS

positive regulation of protein K48-linked ubiquitination (biological process, GO:1902524)
- GABARAP: involved in, ISS

positive regulation of protein catabolic process (biological process, GO:0045732)
- CSNK2A1: involved in, ISS

positive regulation of protein depolymerization (biological process, GO:1901881)
- SLN: involved in, IDA PMID:12032137

positive regulation of protein localization to nucleus (biological process, GO:1900182)
- EDN1 (Endothelin-1): involved in, ISS
- BMP4: acts upstream of positive effect, ISS

positive regulation of protein phosphorylation (biological process, GO:0001934)
- MT3: involved in, ISS
- PPIA: involved in, ISS
- FGF2: involved in, ISS
- ARRB1: involved in, ISS
- BMP2: involved in, ISS

positive regulation of protein secretion (biological process, GO:0050714)
- TMED10: involved in, ISS
- Q6T7C3: involved in, ISS
- ANG: involved in, ISS
- TGFB2: involved in, ISS

positive regulation of protein targeting to membrane (biological process, GO:0090314)
- KCNB1: involved in, ISS
- PDZK1: involved in, ISS

positive regulation of protein-containing complex assembly (biological process, GO:0031334)
- BAX: involved in, ISS

positive regulation of proteolysis (biological process, GO:0045862)
- CAPN3: involved in, ISS

positive regulation of pseudopodium assembly (biological process, GO:0031274)
- F2RL1: involved in, ISS

positive regulation of receptor clustering (biological process, GO:1903911)
- TNFAIP6: involved in, ISS

positive regulation of receptor internalization (biological process, GO:0002092)
- MAGI2: involved in, ISS
- CD63: involved in, ISS
- AHI1: involved in, ISS
- ARRB1: involved in, ISS
- VEGFA: involved in, ISS

positive regulation of receptor signaling pathway via STAT (biological process, GO:1904894)
- IL6: involved in, ISS

positive regulation of receptor-mediated endocytosis (biological process, GO:0048260)
- CLU: involved in, ISS

positive regulation of relaxation of smooth muscle (biological process, GO:1901082)
- GNAI1: acts upstream of, IMP PMID:9843699
- GNAI2: acts upstream of, IMP PMID:9843699

positive regulation of release of cytochrome c from mitochondria (biological process, GO:0090200)
- BAX: involved in, ISS
- E2J6N2: involved in, ISS

positive regulation of release of sequestered calcium ion into cytosol (biological process, GO:0051281)
- P82535: involved in, IDA (occurs in mature neutrophil) PMID:15476666
- CASQ1: involved in, ISS

positive regulation of renal albumin absorption (biological process, GO:2000534)
- Q2TIL1: involved in, ISS
- Q2LDA4: involved in, ISS

positive regulation of renin secretion into blood stream (biological process, GO:1900135)
- F2RL1: involved in, ISS

positive regulation of ruffle assembly (biological process, GO:1900029)
- NDEL1: involved in, ISS

positive regulation of satellite cell activation involved in skeletal muscle regeneration (biological process, GO:0014718)
- CAPN3: involved in, ISS

positive regulation of signal transduction (biological process, GO:0009967)
- Q2TIL1: involved in, ISS
- Q2LDA4: involved in, ISS

positive regulation of smooth muscle cell chemotaxis (biological process, GO:0071673)
- AIF1: involved in, ISS

positive regulation of smooth muscle cell proliferation (biological process, GO:0048661)
- AIF1: involved in, ISS
- SULF1: involved in, ISS

positive regulation of smoothened signaling pathway (biological process, GO:0045880)
- ARRB1: involved in, ISS

positive regulation of sprouting angiogenesis (biological process, GO:1903672)
- PKM: involved in, ISS
- FGF2: involved in, ISS
- FUT1: involved in, ISS

positive regulation of steroid biosynthetic process (biological process, GO:0010893)
- CGA: involved in, ISS

positive regulation of store-operated calcium channel activity (biological process, GO:1901341)
- CASQ1: involved in, ISS

positive regulation of stress fiber assembly (biological process, GO:0051496)
- MYOC: involved in, ISS
- ARHGEF15: involved in, ISS

positive regulation of stress-activated MAPK cascade (biological process, GO:0032874)
- Q6T7C3: involved in, ISS
- TGFB2: involved in, ISS

positive regulation of substrate adhesion-dependent cell spreading (biological process, GO:1900026)
- MYOC: involved in, ISS

positive regulation of synaptic transmission, glutamatergic (biological process, GO:0051968)
- CCL2: involved in, ISS

positive regulation of the force of heart contraction (biological process, GO:0098735)
- MYL2: involved in, ISS

positive regulation of thyroid hormone generation (biological process, GO:2000611)
- HPN: involved in, ISS

positive regulation of timing of catagen (biological process, GO:0051795)
- Q6T7C3: involved in, ISS
- TGFB2: involved in, ISS

positive regulation of toll-like receptor 4 signaling pathway (biological process, GO:0034145)
- CD14: involved in, ISS

positive regulation of transcription by RNA polymerase II (biological process, GO:0045944)
- PPARGC1A: involved in, ISS
- MYC: involved in, ISS
- OGT: involved in, ISS
- IL10: involved in, ISS
- PPARG: involved in, ISS
- AR: involved in, ISS
- AHI1: involved in, ISS
- NR3C1: involved in, ISS
- TP53: involved in, ISS
- EIF4A1: involved in, ISS
- PF4: involved in, ISS
- MITF (BHLH domain-containing protein): involved in, ISS
- AHR: involved in, ISS
- VEGFA: involved in, ISS
- BMP2: involved in, ISS
- ARNT: involved in, ISS
- TFE3: involved in, ISS
- MED1: involved in, ISS

positive regulation of transcription elongation by RNA polymerase II (biological process, GO:0032968)
- PPP1CA: involved in, ISS

positive regulation of transcription initiation by RNA polymerase II (biological process, GO:0060261)
- MED1: involved in, ISS

positive regulation of transforming growth factor beta receptor signaling pathway (biological process, GO:0030511)
- FLCN: involved in, ISS
- HSP90AB1: involved in, ISS

positive regulation of translation (biological process, GO:0045727)
- EIF5A: involved in, IDA PMID:641055
- EEF2: involved in, IMP (occurs in reticulocyte) PMID:23184662

positive regulation of translation in response to endoplasmic reticulum stress (biological process, GO:0036493)
- EIF4G1: involved in, ISS

positive regulation of translational initiation (biological process, GO:0045948)
- EIF2B5: involved in, IMP PMID:8168527

positive regulation of tumor necrosis factor production (biological process, GO:0032760)
- LOC100348776: involved in, ISS
- CD14: involved in, ISS
- LBP: involved in, IDA PMID:2402637

positive regulation of type I interferon production (biological process, GO:0032481)
- GAPDH: involved in, ISS

positive regulation of type II interferon production (biological process, GO:0032729)
- ZP3: involved in, ISS
- IL1B: involved in, ISS
- F2RL1: involved in, ISS
- CD14: involved in, ISS

positive regulation of type IV hypersensitivity (biological process, GO:0001809)
- ZP3: involved in, ISS

positive regulation of ubiquitin-dependent protein catabolic process (biological process, GO:2000060)
- CLU: involved in, ISS

positive regulation of urine volume (biological process, GO:0035810)
- HAS2: involved in, ISS
- HYAL2: involved in, ISS

positive regulation of vascular associated smooth muscle contraction (biological process, GO:1904695)
- MYLK: involved in, ISS

positive regulation of vascular endothelial growth factor production (biological process, GO:0010575)
- BSG: involved in, ISS

positive regulation of vascular endothelial growth factor receptor signaling pathway (biological process, GO:0030949)
- MT3: involved in, ISS
- PRKCB: involved in, ISS

positive regulation of vascular permeability (biological process, GO:0043117)
- PDE2A: involved in, ISS

positive regulation of vasculogenesis (biological process, GO:2001214)
- CD34: involved in, ISS

positive regulation of voltage-gated sodium channel activity (biological process, GO:1905152)
- SCN1B: involved in, ISS

positive regulation of wound healing (biological process, GO:0090303)
- ANXA1: involved in, ISS
- PRKCE: involved in, ISS

post-embryonic development (biological process, GO:0009791)
- Q6PVU4: involved in, ISS

potassium ion homeostasis (biological process, GO:0055075)
- SLC12A4: involved in, IDA PMID:10347194

potassium ion import across plasma membrane (biological process, GO:1990573)
- SLC12A4: involved in, IDA PMID:12657561

potassium ion transmembrane transport (biological process, GO:0071805)
- KCNB1: involved in, ISS
- KCNB2: involved in, ISS
- HCN4: involved in, IDA PMID:10212270; involved in, ISS
- KCNK2: involved in, ISS
- KCNA5: involved in, ISS
- HPN: involved in, ISS
- KCND2: involved in, ISS
- HCN1: involved in, ISS
- SLC12A4: involved in, IDA PMID:8663127; involved in, ISS
- SLC12A7: involved in, ISS
- KCNK1: involved in, ISS
- KCNA2: involved in, ISS
- KCNAB1: involved in, ISS

potassium ion transport (biological process, GO:0006813)
- KCNB1: involved in, ISS
- KCNB2: involved in, ISS
- KCNJ2: involved in, ISS
- KCND3: involved in, IDA PMID:12122138
- CNGA2: involved in, ISS

pre-B cell allelic exclusion (biological process, GO:0002331)
- RAG2: involved in, ISS
- RAG1: involved in, ISS

pre-miRNA processing (biological process, GO:0031054)
- AGO2: involved in, ISS

prevention of polyspermy (biological process, GO:0060468)
- ZP2: involved in, ISS PMID:22472438

primitive streak formation (biological process, GO:0090009)
- Q6PVU4: involved in, ISS

primordial germ cell migration (biological process, GO:0008354)
- CXADR: involved in, ISS

prolactin secretion (biological process, GO:0070459)
- VIP: involved in, ISS

prostaglandin biosynthetic process (biological process, GO:0001516)
- PLA2G4A: involved in, ISS
- PTGS2: involved in, ISS
- Q9N2C2: involved in, ISS

prostaglandin metabolic process (biological process, GO:0006693)
- PTGR1: involved in, ISS

prostaglandin secretion (biological process, GO:0032310)
- NOS2: involved in, ISS

prostaglandin transport (biological process, GO:0015732)
- SLC22A1: involved in, ISS
- SLC22A2: involved in, ISS
- SLC22A8: involved in, ISS
- SLC22A7: involved in, ISS
- SLC22A6: involved in, ISS

protein K11-linked ubiquitination (biological process, GO:0070979)
- UBE2B: involved in, ISS

protein K48-linked ubiquitination (biological process, GO:0070936)
- UBE2B: involved in, ISS
- UBE2Q2: involved in, ISS
- UBE2R2: involved in, ISS

protein K63-linked deubiquitination (biological process, GO:0070536)
- SHMT2: involved in, ISS

protein K63-linked ubiquitination (biological process, GO:0070534)
- UBE2B: involved in, ISS
- HLTF: involved in, ISS

protein N-linked glycosylation (biological process, GO:0006487)
- MGAT1: involved in, ISS; involved in, IDA PMID:1447191

protein O-linked glycosylation (biological process, GO:0006493)
- OGT: involved in, ISS

protein autophosphorylation (biological process, GO:0046777)
- EIF2AK1: involved in, ISS
- DYRK1A: involved in, IDA PMID:11311120

protein autoubiquitination (biological process, GO:0051865)
- RAG1: involved in, ISS

protein complex oligomerization (biological process, GO:0051259)
- SLC9A1: involved in, ISS

protein depalmitoylation (biological process, GO:0002084)
- LYPLA1: involved in, ISS

protein dephosphorylation (biological process, GO:0006470)
- PPP1CB: involved in, ISS
- PPM1A: involved in, ISS
- PPP1CA: involved in, ISS
- Q28613: involved in, IMP PMID:19403647
- PPP2R2A: involved in, ISS
- PPP2CA: involved in, ISS

protein destabilization (biological process, GO:0031648)
- G1SQF0: involved in, ISS

protein desumoylation (biological process, GO:0016926)
- HINT1: involved in, ISS

protein folding (biological process, GO:0006457)
- GOT2: involved in, TAS PMID:9683573
- FKBP4: involved in, ISS
- PPIB: involved in, ISS
- CLU: involved in, ISS
- CRTAP: involved in, ISS

protein homooligomerization (biological process, GO:0051260)
- SAMD1: involved in, ISS
- C9: involved in, ISS
- TRIM72: involved in, ISS

protein homotetramerization (biological process, GO:0051289)
- AQP2: involved in, ISS
- RYR3: involved in, IDA PMID:10358090
- Trpv1: involved in, ISS
- SHMT2: involved in, ISS
- Trpv5: involved in, IDA PMID:29323279
- SHMT1: involved in, IDA PMID:12438316; involved in, ISS
- HCN1: involved in, ISS
- KCNJ2: involved in, ISS
- RYR1: involved in, IDA PMID:25517095; involved in, IDA PMID:27468892; involved in, IDA PMID:27662087
- SSBP1: involved in, ISS
- ALDOA: involved in, IPI with UniProtKB:P00883 PMID:20129922

protein homotrimerization (biological process, GO:0070207)
- SLC1A5: involved in, ISS

protein kinase C signaling (biological process, GO:0070528)
- PRKCB: involved in, ISS

protein localization to ERGIC (biological process, GO:0106272)
- TMED10: involved in, ISS

protein localization to Golgi apparatus (biological process, GO:0034067)
- ARL1: involved in, ISS

protein localization to chromatin (biological process, GO:0071168)
- HLTF: involved in, ISS

protein localization to cilium (biological process, GO:0061512)
- RAB11A: involved in, ISS
- ATP6V1D: involved in, ISS

protein localization to microtubule (biological process, GO:0035372)
- CRIPT: involved in, ISS (has input UniProtKB:G1U0T8)

protein localization to non-motile cilium (biological process, GO:0097499)
- ARRB1: involved in, ISS

protein localization to plasma membrane (biological process, GO:0072659)
- KCNB1: involved in, ISS
- KCNB2: involved in, ISS
- BSG: involved in, ISS
- RAMP2: involved in, ISS
- RAB11A: involved in, ISS

protein maturation (biological process, GO:0051604)
- RNF123: involved in, ISS

protein monoubiquitination (biological process, GO:0006513)
- UBE2R2: involved in, ISS

protein oxidation (biological process, GO:0018158)
- APOA1: involved in, ISS

protein peptidyl-prolyl isomerization (biological process, GO:0000413)
- PPIA: involved in, ISS

protein phosphorylation (biological process, GO:0006468)
- CSNK1A1: involved in, ISS
- CSNK1D: involved in, ISS
- DYRK1A: involved in, IDA PMID:11311120
- CAMK2D: involved in, ISS
- PRKCA: involved in, ISS

protein polymerization (biological process, GO:0051258)
- CASQ1: involved in, IDA PMID:22170046

protein polyubiquitination (biological process, GO:0000209)
- HLTF: involved in, ISS

protein processing (biological process, GO:0016485)
- OGT: involved in, ISS

protein stabilization (biological process, GO:0050821)
- MT3: involved in, ISS
- CLU: involved in, ISS
- APOA1: involved in, ISS
- GAPDH: involved in, ISS
- CALR: involved in, ISS

protein sumoylation (biological process, GO:0016925)
- G1TSW1 (Ubiquitin-like domain-containing protein): involved in, ISS

protein targeting (biological process, GO:0006605)
- SORL1: involved in, ISS

protein tetramerization (biological process, GO:0051262)
- SHMT2: involved in, ISS

protein transport (biological process, GO:0015031)
- RAMP2: involved in, ISS

protein ubiquitination (biological process, GO:0016567)
- ABCB11: involved in, ISS

protein-containing complex assembly (biological process, GO:0065003)
- CAPN3: involved in, ISS
- SLC2A1: involved in, ISS

proteoglycan biosynthetic process (biological process, GO:0030166)
- BMPR1B: involved in, ISS
- BMPR2: involved in, ISS

proteolysis (biological process, GO:0006508)
- CAPN1: involved in, ISS
- MME: involved in, IDA PMID:3162886
- CAPN3: involved in, ISS
- CASP3: involved in, ISS
- HPN: involved in, ISS
- G1SQF0: involved in, ISS
- CAPN2: involved in, ISS
- F9: involved in, ISS
- MMP9: involved in, ISS

proton motive force-driven ATP synthesis (biological process, GO:0015986)
- MT-ATP6: involved in, ISS

proton transmembrane transport (biological process, GO:1902600)
- SLC9A2: involved in, IDA PMID:7685025
- MT-ATP6: involved in, ISS
- UCP1: involved in, ISS

pseudopodium organization (biological process, GO:0031268)
- RAB25: involved in, ISS

purine ribonucleotide catabolic process (biological process, GO:0009154)
- HINT1: involved in, ISS

putrescine metabolic process (biological process, GO:0009445)
- AOC1: involved in, ISS

putrescine transport (biological process, GO:0015847)
- SLC22A1: involved in, ISS
- SLC22A2: involved in, ISS
- SLC47A1: involved in, ISS

quercetin catabolic process (biological process, GO:1901733)
- LCT: involved in, ISS

rRNA catabolic process (biological process, GO:0016075)
- SLFN14: involved in, IDA PMID:25996083

rRNA transcription (biological process, GO:0009303)
- ANG: involved in, ISS

reactive oxygen species metabolic process (biological process, GO:0072593)
- SOD1: involved in, ISS
- PLA2R1: involved in, ISS

receptor clustering (biological process, GO:0043113)
- MAGI2: involved in, ISS

receptor guanylyl cyclase signaling pathway (biological process, GO:0007168)
- NPPA: involved in, ISS

receptor internalization (biological process, GO:0031623)
- CAV1: involved in, ISS
- RAMP2: involved in, ISS

receptor-mediated endocytosis (biological process, GO:0006898)
- PLA2R1: involved in, ISS
- CLN3: involved in, ISS

reelin-mediated signaling pathway (biological process, GO:0038026)
- CUL5: acts upstream of negative effect, ISS

regulation of ATPase-coupled calcium transmembrane transporter activity (biological process, GO:1901894)
- SLN: involved in, ISS

regulation of D-glucose transmembrane transport (biological process, GO:0010827)
- PRKCB: involved in, ISS

regulation of DNA biosynthetic process (biological process, GO:2000278)
- PDGFA: NOT involved in, ISS

regulation of DNA-templated transcription (biological process, GO:0006355)
- PPARG: involved in, ISS
- HINT1: involved in, ISS

regulation of Golgi organization (biological process, GO:1903358)
- AKAP9: involved in, ISS

regulation of MAPK cascade (biological process, GO:0043408)
- MYOC: involved in, ISS

regulation of RNA biosynthetic process (biological process, GO:2001141)
- MED1: involved in, ISS

regulation of Rac protein signal transduction (biological process, GO:0035020)
- GABARAP: involved in, ISS

regulation of Rho protein signal transduction (biological process, GO:0035023)
- PKP4: involved in, ISS

regulation of TOR signaling (biological process, GO:0032006)
- FLCN: involved in, ISS

regulation of actin cytoskeleton organization (biological process, GO:0032956)
- HRG: involved in, ISS
- ROCK1: involved in, ISS
- SLC4A2: involved in, ISS

regulation of action potential (biological process, GO:0098900)
- KCNB1: involved in, ISS

regulation of acute inflammatory response (biological process, GO:0002673)
- DNASE1: involved in, ISS PMID:29191910

regulation of adaptive immune response (biological process, GO:0002819)
- AHR: involved in, ISS

regulation of aerobic respiration (biological process, GO:1903715)
- SHMT2: involved in, ISS

regulation of aldosterone biosynthetic process (biological process, GO:0032347)
- CLCN2: involved in, ISS

regulation of alternative mRNA splicing, via spliceosome (biological process, GO:0000381)
- RBM4: involved in, ISS
- SRSF6: involved in, ISS

regulation of amyloid-beta formation (biological process, GO:1902003)
- TMED10: involved in, ISS

regulation of apoptotic process (biological process, GO:0042981)
- HSP90AA1: involved in, ISS
- GJA1: involved in, ISS

regulation of apoptotic signaling pathway (biological process, GO:2001233)
- PPIA: involved in, ISS

regulation of appetite (biological process, GO:0032098)
- SCT: involved in, ISS
- SCTR: involved in, ISS
- NOD2: involved in, ISS

regulation of behavior (biological process, GO:0050795)
- LOC100348776: involved in, ISS
- AHI1: involved in, ISS

regulation of bile acid biosynthetic process (biological process, GO:0070857)
- CYP7A1: involved in, ISS

regulation of blood coagulation (biological process, GO:0030193)
- HRG: involved in, ISS

regulation of blood pressure (biological process, GO:0008217)
- NPPA: involved in, ISS
- SOD1: involved in, ISS
- ACE: involved in, ISS
- RAMP2: involved in, ISS
- PTGS2: involved in, ISS
- ATP2B1: involved in, ISS

regulation of bone resorption (biological process, GO:0045124)
- SLC4A2: involved in, ISS

regulation of brood size (biological process, GO:0060378)
- G1TDN2: acts upstream of positive effect, ISS

regulation of calcium ion transmembrane transport via high voltage-gated calcium channel (biological process, GO:1902514)
- CACNG1: involved in, IDA PMID:12409298

regulation of calcium ion transport (biological process, GO:0051924)
- PLN: involved in, IDA PMID:9575189
- SLN: involved in, IDA PMID:9575189

regulation of canonical NF-kappaB signal transduction (biological process, GO:0043122)
- CAPN3: involved in, ISS

regulation of canonical Wnt signaling pathway (biological process, GO:0060828)
- CDK14: involved in, ISS

regulation of cardiac muscle cell action potential (biological process, GO:0098901)
- SLC4A3: involved in, ISS

regulation of cardiac muscle contraction by calcium ion signaling (biological process, GO:0010882)
- PLN: involved in, IDA PMID:12032137
- SLN: involved in, IDA PMID:12032137

regulation of cardiac muscle contraction by regulation of the release of sequestered calcium ion (biological process, GO:0010881)
- CACNA1C: involved in, IMP PMID:23145875

regulation of catalytic activity (biological process, GO:0050790)
- CAPN1: involved in, ISS

regulation of cell adhesion (biological process, GO:0030155)
- PPP1CB: involved in, ISS
- CXCL8: involved in, ISS

regulation of cell cycle (biological process, GO:0051726)
- HSP90AB1: involved in, ISS

regulation of cell fate commitment (biological process, GO:0010453)
- BMP4: involved in, ISS

regulation of cell migration (biological process, GO:0030334)
- ROCK1: involved in, ISS

regulation of cell population proliferation (biological process, GO:0042127)
- Q6T7C3: involved in, ISS
- CLU: involved in, ISS
- PF4: involved in, ISS
- TGFB2: involved in, ISS

regulation of cell shape (biological process, GO:0008360)
- LOC100348776: involved in, ISS
- HPN: involved in, ISS
- VEGFA: involved in, ISS
- ANXA1: involved in, ISS

regulation of cellular localization (biological process, GO:0060341)
- CAMK2D: involved in, ISS

regulation of cellular response to insulin stimulus (biological process, GO:1900076)
- ATP2B1: involved in, ISS

regulation of cholesterol metabolic process (biological process, GO:0090181)
- FMO5: involved in, ISS

regulation of chromosome segregation (biological process, GO:0051983)
- PPP2R2A: involved in, ISS

regulation of chromosome separation (biological process, GO:1905818)
- CSNK2A1: involved in, ISS

regulation of cilium assembly (biological process, GO:1902017)
- RAB11A: involved in, ISS

regulation of circadian rhythm (biological process, GO:0042752)
- PPP1CB: involved in, ISS
- PPARG: involved in, ISS
- PPP1CA: involved in, ISS
- CSNK1D: involved in, ISS
- PRKCG: involved in, ISS

regulation of cytokine production involved in inflammatory response (biological process, GO:1900015)
- NOS2: involved in, ISS

regulation of cytoplasmic translational initiation in response to stress (biological process, GO:1990611)
- IMPACT: involved in, ISS

regulation of cytosolic calcium ion concentration (biological process, GO:0051480)
- ATP2B1: involved in, ISS
